Organism: Homo sapiens
Source: ChEA3 tissue library, retina
Content: genes co-expressed with the factor in samples of this tissue

Co-expressed genes (300):
PDE7A, TRIM71, MED28, PLEKHA1, NEK3, CCT6A3P, TFDP2, NSUN6, C8orf44, ZNF605, FAM117B, MASP2, CBR4, FAM76B, CAVIN4, ZNF195, GREB1, NAA16, MTF2, NAALAD2, TDG, TRIM45, ADGRA3, ZNF140, NHLRC3,
NKTR, SREK1, TAFA2, MSANTD2, PPIP5K2, ZNF117, FNBP1L, TRIM24, SKIDA1, BCL7A, ZNF789, LDLRAD3, SESTD1, CEP41, ANAPC4, SRSF12, CCDC14, DMTF1, TMEM218, SFPQ, FUT9, PURG, UHRF2, MED17, VASH2,
LGR5, SLITRK5, ABI2, KLHL7, SMARCAD1, SENP7, UBXN2B, HAUS3, DHX36, DRAXIN, MTRF1, HDAC2, PGAP1, CCNJ, SUPT20H, WDR19, CCNA1, OSGEP, C14orf39, ZKSCAN7, DNAJC24, ACVR2B, MYO16, KLHL23, EZH2,
TTC14, BCL11A, CPSF6, ZBTB39, CEP78, FLVCR1, HNRNPDL, C1orf52, ZNF84, NASP, TMEM169, SPAG17, CPAP, SMAD9, AGO1, DCAF16, ADGRL2, RNPC3, KLRA1P, SLC10A7, ERV3-1, CCNT2, SMARCC1, PBRM1, SOX11,
POLB, ANKRD50, SH3YL1, H3-3A, MSANTD3-TMEFF1, CCDC34, PTMA, WDR27, AADAT, HECTD2, CDH12P2, S100PBP, ZSCAN9, CNOT10, TIA1, CCDC39, DPY19L2P1, TNKS, S1PR3, CDC7, NSD3, ZNF713, RP11-551L14.8, MARCHF6, MEX3A,
RBM48, RGS17, BPHL, RP11-488L18.4, RP11-295P9.13, HNRNPH1, C2orf68, UBTD2, TGFBR1, SULT1C4, RP11-248C1.3, PGBD1, CCDC112, RP4-635E18.9, THAP2, STOX2, MAP3K7, TUBE1, ZNF300, AGPAT4, PHTF1, ARL5B, PLXNC1, RP11-159H10.1, NBPF12,
NPY5R, PPIEL, FZD5, ZBTB10, PNISR, PTF1A, ZNF22, SORCS1, ZIC5, RPL32P3, RUFY2, CXCR4, CIBAR1, RFX3, MAPK8, SINHCAF, SNAPC3, SLC4A8, CYP2R1, CREB1, CTC-493P15.2, NWD2, TCERG1, SCUBE3, MRPS31P5,
SRSF11, RBM26, RTKN2, TOX, LDAH, SECISBP2, MARCKS, EDRF1, RNF175, ZNF852, ANKRD10, PHF20L1, CLEC4F, MLLT10, HMGB1, WDR48, NAP1L1, PANK3, RP11-524C21.1, E2F8, PCDHB15, NRARP, LSM8, ENKUR, FAM13B,
CEP97, ARHGAP19, KIAA0408, MTHFD2L, LMNB1, PTPRQ, TRIM13, TMTC4, EIF3EP1, NAIP, HNRNPA1L2, TMTC2, TRIM33, SMAD1, PAX6, RP11-478C6.6, RBPJ, PLEKHG1, BTF3L4, SLC25A36, RMP64, HSD17B7P2, EPC1, BACH2, MTBP,
SYT16, SLCO5A1, TRMT13, SPAST, ZBTB26, USP28, CRACD, RIMKLB, PTCD3, FAM133B, ELOCP21, FUBP1, WDR72, CASP2, NDST4, TUT4, CNOT2, GLYATL1P2, CNTN5, PLEKHA8, APAF1, CNOT6, RP11-213G2.5, ZC3H12C, ZNF33B,
GPALPP1, KALRN, UBR5, IMMP1L, PRDM10, TRAPPC11, ZC2HC1A, KCNMB4, CEP135, TEX21P, STAG3, DACH1, ZNF662, SCN11A, IQCC, RP11-488L18.6, PRR3, ZNF3, TRDMT1, TSTD2, GRIP1, CEP170, TRMT10B, RP11-155G14.5, PBX1,
NSUN5P1, DHX15, PTPRO, UBXN7, RP3-403A15.5, SEPSECS, TEX26, MSH5, NGLY1, STMN1, ZNF273, RP11-1023L17.1, ZRANB2, MSS51, POGZ, DTX4, ING5, MED23, FOXN4, C5, BMS1P1, ZFP69, ZIC2, FARP1, CEP57

Transcription factor: E2F5 (E2F transcription factor 5)
